# nucleolus

Organism: Canis lupus familiaris
Source: Gene Ontology annotations
Aspect: cellular component
Evidence codes: IBA biological aspect of ancestor; IEA electronic annotation; ISS sequence or structural similarity

A small, dense body one or more of which are present in the nucleus of eukaryotic cells. It is rich in RNA and protein, is not bounded by a limiting membrane, and is not seen during mitosis. Its prime function is the transcription of the nucleolar DNA into 45S ribosomal-precursor RNA, the processing of this RNA into 5.8S, 18S, and 28S components of ribosomal RNA, and the association of these components with 5S RNA and proteins synthesized outside the nucleolus. This association results in the formation of ribonucleoprotein precursors; these pass into the cytoplasm and mature into the 40S and 60S subunits of the ribosome.

Genes annotated directly (17):
- MDM2 (MDM2 proto-oncogene): is active in, IBA | located in, ISS; IEA
- DNAJC2 (DnaJ heat shock protein family (Hsp40) member C2): part of, IEA
- TERT (telomerase reverse transcriptase): located in, IEA; ISS
- CASK (calcium/calmodulin dependent serine protein kinase): part of, IEA
- TP53 (tumor protein p53): located in, ISS
- ANP32B (acidic nuclear phosphoprotein 32 family member B): colocalizes with, IEA
- AKAP8 (A-kinase anchoring protein 8): part of, IEA | located in, IEA
- TRAIP (TRAF interacting protein): located in, IEA | part of, IEA
- SIRT5 (sirtuin 5): located in, IEA | is active in, IBA
- FBLL1 (fibrillarin like rRNA 2'-O-methyltransferase 1): is active in, IEA | located in, IEA
- EBNA1BP2 (EBNA1 binding protein 2): located in, IEA | is active in, IBA
- LIAT1 (ligand of ATE1): is active in, IBA; IEA
- TRMT1L (tRNA methyltransferase 1 like): is active in, IEA | located in, IEA
- DDB1 (damage specific DNA binding protein 1): is active in, IEA
- ADAR (adenosine deaminase RNA specific): is active in, IBA; IEA | located in, IEA
- RPL7A (ribosomal protein L7a): part of, IEA
- MYC (MYC proto-oncogene, bHLH transcription factor): located in, ISS; IEA

Genes annotated directly: located in, IEA (497):
A0A8I3MSL0, A0A8I3MSN1, A0A8I3MSU0, A0A8I3MWH0, A0A8I3MWI6, A0A8I3NCQ9, A0A8I3PC62, A0A8I3PC64, A0A8I3PQH9, A0A8I3PUR5, A0A8I3Q8C5, A0A8I3Q8V1, A0A8I3S4W9, A0A8I3S6K2, AATF, ABL1, ACIN1, ACTR6, ADAD2, AEN, AIRIM, ALKBH2, ANAPC11, AOPEP, APTX,
ARFGEF1, ARL4A, ARL6IP4, ATF3, ATF6, ATM, ATXN1, ATXN1L, AXIN1, BATF3, BEND3, BLM, BOP1, BRF2, BRWD1, C12orf43, C1QBP, C6orf89, CAMKMT, Canis lupus familiaris (dog) Small nucleolar RNA U3 (ENSCAFG00030007217.1, ENSCAFG00040005962.1, ENSCAFG00845017214.1), Canis lupus familiaris (dog) Small nucleolar RNA U3 (ENSCAFG00030022960.1, ENSCAFG00040019637.1, ENSCAFG00845028226.1), Canis lupus familiaris (dog) Small nucleolar RNA U3 (ENSCAFG00845017084.1), Canis lupus familiaris (dog) Small nucleolar RNA U3 (ENSCAFG00845017413.1), Canis lupus familiaris (dog) Small nucleolar RNA U3 (ENSCAFG00845022904.1), Canis lupus familiaris (dog) Small nucleolar RNA U3 (ENSCAFG00845027562.1),
Canis lupus familiaris (dog) snoRNA (ENSCAFG00000041421.2, ENSCAFG00040000711.1, ENSCAFG00845022806.1), Canis lupus familiaris (dog) snoRNA (ENSCAFG00000042296.2, ENSCAFG00040000731.1, ENSCAFG00845022863.1), Canis lupus familiaris (dog) snoRNA (ENSCAFG00040005950.1, ENSCAFG00845017194.1), Canis lupus familiaris (dog) snoRNA (ENSCAFG00845022892.1), CAPN3, CBX5, CCDC137, CCDC86, CCNO, CCNY, CDCA8, CEP85, CETN3, CHD3, CHD7, CHP2, CIAPIN1, CMAS, COIL, CSTB, CTCF, CUTC, DAXX, DCAF13, DDX23,
DDX27, DDX28, DDX31, DDX47, DDX49, DDX5, DDX52, DDX54, DDX56, DGCR8, DGKQ, DIS3, DNAJC21, DNTTIP1, DOLK, DROSHA, DUSP21, E2F8, EIF6, EIPR1, ELP3, EME1, EMG1, EMX1, EN2,
ERF, ERGIC2, ESF1, EXOSC1, EXOSC2, EXOSC3, EXOSC5, EXOSC7, EXOSC8, EXOSC9, FANCD2, FBL, FBXO11, FCF1, FEN1, FGF22, FMN2, FMR1, FOXI1, FOXM1, GCFC2, GET3, GLE1, GLI2, GPER1,
GTF2H5, GTPBP10, GZF1, HABP4, HAND1, HDHD3, HEATR1, HECTD1, HIRIP3, HJURP, HMGB2, HMGB3, HOMEZ, HOXD9, HSPA9, HUS1, IFI35, ILF2, ILF3, IMP3, INKA2, INO80B, INO80E, IPPK, ISG20,
ISG20L2, JMJD6, KAT6A, KDM2B, KDM5A, KIF18B, KIF20B, KLHL7, KNOP1, KRT18, L3MBTL3, LDB2, LIN28B, LLPH, LOC119864225, LOC119864322, LOC119864836, LOC119865257, LOC119865258, LOC119866002, LOC119866003, LOC119866466, LOC119867111, LOC119867376, LOC119867377,
LOC119867540, LOC119867648, LOC119867662, LOC119867663, LOC119868004, LOC119868678, LOC119869441, LOC119869442, LOC119869674, LOC119869675, LOC119869933, LOC119870380, LOC119870578, LOC119870579, LOC119870580, LOC119870581, LOC119870587, LOC119871375, LOC119871711, LOC119871720, LOC119872081, LOC119872428, LOC119872429, LOC119872430, LOC119872751,
LOC119872826, LOC119873514, LOC119873515, LOC119873516, LOC119873517, LOC119873518, LOC119873859, LOC119874088, LOC119874099, LOC119874888, LOC119876038, LOC119877459, LOC119877638, LOC475405, LOC607844, LOC608750, LOC609886, LRP1, MACROD2, MACROH2A1, MAD2L1BP, MAK, MAK16, MAP1S, MAPKBP1,
MARS1, MBIP, MCRS1, MDN1, MEAF6, MED1, METTL18, METTL5, MIF4GD, MIR1839, MIR1843, MIR6516, MIR664, MOB1B, MORF4L2, MPHOSPH10, MTREX, MTUS1, MUS81, MYCL, MYCN, N4BP1, NAA50, NAT10, NCAPD2,
NEK11, NEK2, NF1, NF2, NFX1, NGDN, NHP2, NLE1, NOAZFP, NOC4L, NOL10, NOL6, NOL8, NOL9, NONO, NOP10, NOP14, NOP56, NOP58, NOVA1, NPM1, NPM3, NRDE2, NRG2, NSD2,
NSUN2, NTRK3, NUB1, NUCLEOLIN, NUDT16, NUFIP1, NVL, OARD1, OLA1, OSBPL3, PA2G4, PAK1IP1, PARN, PARP2, PAX9, PDCD11, PDCD2, PELI1, PELP1, PES1, PHF2, PHF6, PHF8, PIK3CB, PIN4,
PLK3, PLK4, PLSCR1, PML, PNKP, PNMA1, PNMA2, PNO1, POLR1A, POLR1B, POLR1E, POLR1F, POLR1G, POLR1H, POLR2I, POP1, POP4, POP7, PPAN, PPID, PPM1D, PPP1CA, PPP1CB, PPP1CC, PRDM1,
PRKDC, PRMT6, PTBP1, PUS1, PWP1, PWP2, PYCARD, PYM1, RAD17, RAD51, RARA, RASL11A, RBBP5, RBBP6, RBL2, RBM4B, RBMX2, RCC2, RCL1, RESF1, REV1, REV3L, REXO4, RGCC, RGS12,
RGS2, RIOX2, RMP64, RNF169, RNF20, RNF213, RPAP2, RPL10A, RPL13, RPL19, RPL23, RPL27, RPL3, RPL9, RPP25, RPP30, RPP38, RPS10, RPS11, RPS13, RPS17, RPS25, RPS27A, RPS3, RPS3A,
RPS6KA3, RPS9, RRP1, RRP1B, RRP7, RRP8, RRP9, RSL1D1, RSL24D1, RTF1, RXRB, S100A16, SAP30L, SAPCD2, SBDS, SCAF11, SDCBP2, SENP3, SENP5, SETD7, SETX, SF3B3, SF3B4, SFR1, SIN3A,
SKP2, SLBP, SLX9, SMARCB1, SMC2, SMG6, SNAPC1, SNORD19, SPG11, SPIN1, SPRN, SRP19, SRP68, SSRP1, STAG2, STAU2, SYNE1, TAF1A, TAF1B, TANK, TAOK2, TBL3, TCIM, TENT4B, TERF1,
TEX10, TFIP11, TGS1, THAP2, THUMPD3, TMA16, TMUB1, TMX1, TNP2, TNPO1, TOE1, TOP2A, TOP2B, TRA2A, TRAF7, TSEN34, TUT1, TWIST2, TXK, UBE2M, UBLCP1, UBTF, UPF3B, URB2, USP36,
UTP11, UTP14A, UTP18, UTP20, UTP23, UTP25, UTP3, UTP4, UTP6, WDR12, WDR18, WDR3, WDR46, WDR55, WEE1, WRN, WT1, XPO1, XPO6, XRCC1, XRCC5, XRCC6, XRN2, YAP1, ZBED6,
ZBTB11, ZBTB14, ZCCHC17, ZCCHC4, ZCCHC7, ZEB1, ZFP69B, ZFP91, ZMAT3, ZMYND8, ZNF106, ZNF175, ZNF346, ZNF354A, ZNF404, ZNF444, ZNF554, ZNF622, ZNF655, ZNF771, ZPR1, ZSCAN26

Genes annotated directly: is active in, IBA | located in, IEA (114):
- A0A8I3M9U3
- A0A8I3N7K4
- A0A8I3ND75
- A0A8I3NQX9
- A0A8I3NUP4
- A0A8I3PA33
- A0A8I3PDY4
- A0A8I3PIE4
- A0A8I3PLE5
- A0A8I3PMX5
- A0A8I3PVE9
- A0A8I3Q0X3
- A0A8I3S0P2
- A0A8I3S8H8
- A0A8I3SAY7
- ABT1 (activator of basal transcription 1)
- ADAD1 (adenosine deaminase domain containing 1)
- ADARB1 (adenosine deaminase RNA specific B1)
- ADARB2 (adenosine deaminase RNA specific B2 (inactive))
- BMS1 (BMS1 ribosome biogenesis factor)
- BRIX1 (biogenesis of ribosomes BRX1)
- BUD23 (BUD23 rRNA methyltransferase and ribosome maturation factor)
- BYSL (bystin like)
- C1D (C1D nuclear receptor corepressor)
- CDKN2AIP (CDKN2A interacting protein)
- DDX18 (DEAD-box helicase 18)
- DDX21 (DExD-box helicase 21)
- DDX24 (DEAD-box helicase 24)
- DDX50 (DExD-box helicase 50)
- DDX55 (DEAD-box helicase 55)
- DEDD (death effector domain containing)
- DEDD2 (death effector domain containing 2)
- DHX33 (DEAH-box helicase 33)
- DHX37 (DEAH-box helicase 37)
- DHX9 (DExH-box helicase 9)
- DIMT1 (DIM1 rRNA methyltransferase and ribosome maturation factor)
- DNTTIP2 (deoxynucleotidyltransferase terminal interacting protein 2)
- ENDOV (endonuclease V)
- ERI1 (exoribonuclease 1)
- EXOSC10 (exosome component 10)
- EXOSC4 (exosome component 4)
- EXOSC6 (exosome component 6)
- FRG1 (FSHD region gene 1)
- FTSJ3 (FtsJ RNA 2'-O-methyltransferase 3)
- GEMIN4 (gem nuclear organelle associated protein 4)
- GNL2 (G protein nucleolar 2)
- GNL3 (G protein nucleolar 3)
- GNL3L (G protein nucleolar 3 like)
- GPATCH4 (G-patch domain containing 4)
- GRWD1 (glutamate rich WD repeat containing 1)
- GTPBP4 (GTP binding protein 4)
- IMP4 (IMP U3 small nucleolar ribonucleoprotein 4)
- KATNBL1 (katanin regulatory subunit B1 like 1)
- KRI1 (KRI1 homolog)
- LOC100683373 (nucleolar and spindle-associated protein 1-like)
- LOC100683946 (nucleolar protein 16-like)
- LOC100686745 (PIN2/TERF1-interacting telomerase inhibitor 1-like)
- LOC102151399 (ribosome biogenesis protein NSA2 homolog)
- LOC119864915 (nucleolar and spindle-associated protein 1-like)
- LOC119868166 (nucleolar and spindle-associated protein 1-like)
- LOC119880046 (RAD52 motif-containing protein 1-like)
- LOC478072 (probable dimethyladenosine transferase)
- LOC606831 (cell growth-regulating nucleolar protein-like)
- LOC608133 (G patch domain-containing protein 4-like)
- LOC610048 (pre-rRNA-processing protein TSR1 homolog)
- LOC611221 (protein FAM32A-like)
- LSM6 (LSM6 homolog, U6 small nuclear RNA and mRNA degradation associated)
- MNDA (myeloid cell nuclear differentiation antigen)
- MRTO4 (MRT4 homolog, ribosome maturation factor)
- MYBBP1A (MYB binding protein 1a)
- NIFK (nucleolar protein interacting with the FHA domain of MKI67)
- NIP7 (nucleolar pre-rRNA processing protein NIP7)
- NKRF (NFKB repressing factor)
- NOC2L (NOC2 like nucleolar associated transcriptional repressor)
- NOC3L (NOC3 like DNA replication regulator)
- NOL11 (nucleolar protein 11)
- NOL12 (nucleolar protein 12)
- NOLC1 (nucleolar and coiled-body phosphoprotein 1)
- NOM1 (nucleolar protein with MIF4G domain 1)
- NOP16 (NOP16 nucleolar protein)
- NOP2 (NOP2 nucleolar protein)
- NOP53 (NOP53 ribosome biogenesis factor)
- NOP9 (NOP9 nucleolar protein)
- NPM2 (nucleophosmin/nucleoplasmin 2)
- NSUN5 (NOP2/Sun RNA methyltransferase 5)
- PARP1 (poly(ADP-ribose) polymerase 1)
- PARP3 (poly(ADP-ribose) polymerase family member 3)
- PINX1 (PIN2 (TERF1) interacting telomerase inhibitor 1)
- POP5 (POP5 homolog, ribonuclease P/MRP subunit)
- PRKRIP1 (PRKR interacting protein 1)
- PUM3 (pumilio RNA binding family member 3)
- RBIS (ribosomal biogenesis factor)
- RBM19 (RNA binding motif protein 19)
- RBM28 (RNA binding motif protein 28)
- RBM34 (RNA binding motif protein 34)
- RIOX1 (ribosomal oxygenase 1)
- RPF1 (ribosome production factor 1 homolog)
- RPF2 (ribosome production factor 2 homolog)
- RRP12 (ribosomal RNA processing 12 homolog)
- RRS1 (ribosome biogenesis regulator 1 homolog)
- SDAD1 (SDA1 domain containing 1)
- SPTY2D1 (SPT2 chromatin protein domain containing 1)
- SURF6 (surfeit 6)
- TCOF1 (treacle ribosome biogenesis factor 1)
- TENT4A (terminal nucleotidyltransferase 4A)
- TOP1 (DNA topoisomerase I)
- TTF1 (transcription termination factor 1)
- UPF3A (UPF3A regulator of nonsense mediated mRNA decay)
- URB1 (URB1 ribosome biogenesis homolog)
- UTP15 (UTP15 small subunit processome component)
- WDR43 (WD repeat domain 43)
- WDR74 (WD repeat domain 74)
- WDR75 (WD repeat domain 75)
- ZCCHC9 (zinc finger CCHC-type containing 9)

Genes annotated directly: is active in, IBA (7):
- A0A8I3MS79
- A0A8I3MK34
- CDC14A (cell division cycle 14A)
- A0A8I3PA60
- LOC612497 (ribosomal L1 domain-containing protein 1-like)
- EIF4A3 (eukaryotic translation initiation factor 4A3)
- MPHOSPH6 (M-phase phosphoprotein 6)

Complexes and other annotated entities (61):
- familiaris (dog) snoRNA (ENSCAFG00030025697.1): located in, IEA
- familiaris (dog) lncRNA (ENSCAFG00000052281.1): located in, IEA
- familiaris (dog) snoRNA (ENSCAFG00030024807.1): located in, IEA
- familiaris (dog) lncRNA (ENSCAFG00000050796.1): located in, IEA
- familiaris (dog) Small nucleolar RNA U3 (ENSCAFG00040011455.1): located in, IEA
- familiaris (dog) lncRNA (ENSCAFG00000056147.1): located in, IEA
- familiaris (dog) scRNA (ENSCAFG00030010490.1, ENSCAFG00040020584.1): located in, IEA
- familiaris (dog) scRNA (ENSCAFG00030000008.1): located in, IEA
- familiaris (dog) miRNA (ENSCAFG00845011858.1): located in, IEA
- familiaris (dog) lncRNA (ENSCAFG00000054719.1): located in, IEA
- familiaris (dog) lncRNA (ENSCAFG00000059131.1): located in, IEA
- familiaris (dog) Small nucleolar RNA U3 (ENSCAFG00030007178.1): located in, IEA
- familiaris (dog) lncRNA (ENSCAFG00845019367.1): located in, IEA
- familiaris (dog) lncRNA (ENSCAFG00845019057.1): located in, IEA
- familiaris (dog) lncRNA (ENSCAFG00000038344.3): located in, IEA
- familiaris (dog) miRNA (multiple genes): located in, IEA
- familiaris (dog) snoRNA (ENSCAFG00030005093.1): located in, IEA
- familiaris (dog) Small nucleolar RNA U3 (ENSCAFG00040021965.1): located in, IEA
- familiaris (dog) snoRNA (ENSCAFG00030005449.1): located in, IEA
- familiaris (dog) Small nucleolar RNA U3 (ENSCAFG00030012168.1): located in, IEA
- familiaris (dog) snoRNA (ENSCAFG00030005458.1): located in, IEA
- familiaris (dog) Small nucleolar RNA U3 (ENSCAFG00040001650.1): located in, IEA
- familiaris (dog) snoRNA (ENSCAFG00030022925.1): located in, IEA
- familiaris (dog) lncRNA (ENSCAFG00845007508.1): located in, IEA
- familiaris (dog) Small nucleolar RNA U3 (ENSCAFG00030024726.1): located in, IEA
- familiaris (dog) snoRNA (ENSCAFG00000041036.2, ENSCAFG00040000738.1): located in, IEA
- familiaris (dog) Small nucleolar RNA U3 (ENSCAFG00040013394.1): located in, IEA
- familiaris (dog) lncRNA (ENSCAFG00000056641.1): located in, IEA
- familiaris (dog) miRNA (ENSCAFG00000051955.1): located in, IEA
- familiaris (dog) Small nucleolar RNA U3 (ENSCAFG00030006961.1): located in, IEA
- familiaris (dog) lncRNA (ENSCAFG00000052863.1): located in, IEA
- familiaris (dog) lncRNA (ENSCAFG00845010613.1): located in, IEA
- familiaris (dog) Small nucleolar RNA U3 (ENSCAFG00040004855.1): located in, IEA
- familiaris (dog) scRNA (ENSCAFG00040000028.1): located in, IEA
- familiaris (dog) Small nucleolar RNA U3 (ENSCAFG00030011316.1): located in, IEA
- familiaris (dog) lncRNA (ENSCAFG00845017031.1): located in, IEA
- familiaris (dog) miRNA (ENSCAFG00000057120.1): located in, IEA
- familiaris (dog) snoRNA (ENSCAFG00040015708.1): located in, IEA
- familiaris (dog) lncRNA (ENSCAFG00000058687.1): located in, IEA
- familiaris (dog) miRNA (ENSCAFG00000058641.1, ENSCAFG00845011884.1): located in, IEA
- familiaris (dog) miRNA (ENSCAFG00000054859.1, ENSCAFG00845021691.1): located in, IEA
- familiaris (dog) lncRNA (ENSCAFG00845022560.1): located in, IEA
- familiaris (dog) miRNA (ENSCAFG00000051776.1): located in, IEA
- familiaris (dog) lncRNA (ENSCAFG00040005828.1): located in, IEA
- familiaris (dog) snoRNA (ENSCAFG00000048200.2): located in, IEA
- familiaris (dog) Small nucleolar RNA U3 (ENSCAFG00030010101.1): located in, IEA
- familiaris (dog) Small nucleolar RNA U3 (ENSCAFG00030007167.1): located in, IEA
- familiaris (dog) lncRNA (ENSCAFG00845007466.1): located in, IEA
- familiaris (dog) snoRNA (ENSCAFG00030006558.1): located in, IEA
- familiaris (dog) snoRNA (ENSCAFG00040020984.1): located in, IEA
- familiaris (dog) lncRNA (ENSCAFG00845005083.1): located in, IEA
- familiaris (dog) lncRNA (ENSCAFG00845003756.1): located in, IEA
- familiaris (dog) lncRNA (ENSCAFG00000054034.1): located in, IEA
- familiaris (dog) lncRNA (ENSCAFG00000057665.1): located in, IEA
- familiaris (dog) snoRNA (ENSCAFG00030008847.1): located in, IEA
- familiaris (dog) lncRNA (ENSCAFG00845009830.1): located in, IEA
- familiaris (dog) miRNA (ENSCAFG00000058509.1, ENSCAFG00845028991.1): located in, IEA
- familiaris (dog) lncRNA (ENSCAFG00000056645.1): located in, IEA
- familiaris (dog) lncRNA (ENSCAFG00000050338.1): located in, IEA
- familiaris (dog) miRNA (ENSCAFG00000057298.1): located in, IEA
- familiaris (dog) Small nucleolar RNA U3 (ENSCAFG00030001508.1): located in, IEA

Further genes annotated to more specific terms (69):
A0A8I3N9U0, A0A8I3Q7Q0, A0A8I3RYZ5, A0A8I3S4R9, AFF4, AKNA, APEX2, ARHGAP32, ARHGAP33, BAZ1B, CAMK4, CDK7, CHCHD1, CLEC3B, CNTNAP5, DEK, DEPDC1, DKC1, DSN1, EEF1D, ESRRA, FKBP6, FOXA1, FOXJ2, FSAF1,
GTF3C3, HOXB5, INO80C, IP6K1, IP6K2, KDM4A, LEO1, LOC100688177, LOC119877539, NFIB, NFIC, NFKBIE, NUAK1, PAF1, PAK6, PLRG1, POLR1C, POLR2E, POLR2H, POLR2L, PSPC1, RPP40, RPS12, RPS16, RPS27,
RPS28, RPS4X, RPS7, SF3B1, SMAD7, TAF1C, TAF4B, TAX1BP3, TBP, THYN1, TIAM2, TRAF4, TRIM41, USP44, WDR33, WDR36, YY1, ZNF174, ZNF385B

Identifier: GO:0005730
Parent terms: is a intracellular membraneless organelle; part of nuclear lumen
Child terms with annotated genes: RNA polymerase I transcription regulator complex (5); fibrillar center (75); granular component (3); nucleolar ribonuclease P complex (7); RNA polymerase I complex (13); box H/ACA snoRNP complex (3); small-subunit processome (63); Pwp2p-containing subcomplex of 90S preribosome (5); t-UTP complex (3); UTP-C complex (2); Mpp10 complex (4); eNoSc complex (1); PeBoW complex (3); B-WICH complex (6)
